Organism: Homo sapiens
Source: DisGeNET, all sources
Class: Finding

Score 0.1 to 0.3 (25):
- BRAF (B-Raf proto-oncogene, serine/threonine kinase)
- COL2A1 (collagen type II alpha 1 chain)
- FBN1 (fibrillin 1)
- GATA4 (GATA binding protein 4)
- GUSB (glucuronidase beta)
- KIF22 (kinesin family member 22)
- KRAS (KRas proto-oncogene, GTPase)
- NRAS (NRAS proto-oncogene, GTPase)
- PTPN11 (protein tyrosine phosphatase non-receptor type 11)
- RAF1 (Raf-1 proto-oncogene, serine/threonine kinase)
- RASA2 (RAS p21 protein activator 2)
- RIT1 (Ras like without CAAX 1)
- RRAS (RAS related)
- SOS1 (SOS Ras/Rac guanine nucleotide exchange factor 1)
- SOS2 (SOS Ras/Rho guanine nucleotide exchange factor 2)
- LZTR1 (leucine zipper like post translational regulator 1)
- EIF2AK3 (eukaryotic translation initiation factor 2 alpha kinase 3)
- CUL7 (cullin 7)
- MRAS (muscle RAS oncogene homolog)
- OBSL1 (obscurin like cytoskeletal adaptor 1)
- KAT6B (lysine acetyltransferase 6B)
- GPKOW (G-patch domain and KOW motifs)
- CCDC8 (coiled-coil domain containing 8 subunit of 3M complex)
- A2ML1 (alpha-2-macroglobulin like 1)
- BMPER (BMP binding endothelial regulator)

Disease: Enlarged thorax
UMLS: C4020962
